Organism: Homo sapiens
Source: Enrichr library Rare Diseases AutoRIF ARCHS4 Predictions
Set type: genes associated with a disease
Resource: https://amp.pharm.mssm.edu/geneshot/

Genes (200):
SERPINF2, PTPN11, CFI, PRODH2, SLC39A14, TJP2, ACSL4, TM9SF4, GTF3C1, TF, AGT, NUP153, DDX42, APOH, GPC3, DHCR7, DAG1, SSRP1, LRPPRC, LRRC59, UBR4, GNB1, PAH, FUBP3, NUP205,
TAF15, SMLR1, SUPT6H, MLEC, F11, CARM1, C5, CPB2, ASXL1, LRP5, CHERP, ALB, ANKRD52, GCN1, POR, ALDH4A1, ILF3, ZC3H7B, KHSRP, SENP3, CLUH, SERBP1, ACLY, ASGR2, HCFC1,
RAD23B, DYNC1H1, STAU1, HSPA9, DDB1, ACIN1, APOA2, FGA, HDLBP, SERPINA11, ASGR1, PRKDC, DUSP9, HUWE1, HTT, PCYT2, PRPF8, HNRNPL, CCAR2, SREBF2, SNRNP200, TRIM28, AMBP, ORM2, MMP15,
GPT2, POM121, PRRC2B, HS2ST1, PDIA4, SMG5, PCSK9, CKAP5, NACC1, HIRA, MTOR, U2AF2, PROC, RRBP1, WWC2, NOMO1, FTCD, ARHGAP35, ITIH3, EIF3A, MOGS, ATRN, TAOK2, SMPD4, NOMO2,
FGG, XPO1, KPNB1, INCENP, TOMM20, ACSS3, ELP1, KIFC1, HNRNPUL1, FGL1, GLUD1, NOP9, EPB41L2, UBQLN1, CNOT1, CAPRIN1, NFE2L1, TM9SF3, CDC42BPB, FRAS1, F2, MST1P2, SPTAN1, YBX1, EEF2,
EIF4G1, PANK3, A2M, PIP5K1A, SERPIND1, C2orf72, IPO7, TRRAP, AHSG, SMARCD1, PPP5C, BAG6, SEMA4G, LMNB2, LARP1, SPTBN1, CHD4, LSS, G3BP2, AP3D1, AHCY, SERPINA5, SERPINA7, TCF20, VCP,
C4A, APOB, NT5DC2, MAT1A, DIDO1, F5, ATXN2L, KDM5C, CLTC, EIF3B, CDK16, SAFB, ABCC2, POLR2A, MST1, RBM12, PBX2, FGB, LMNB1, FBXL19, HNRNPA3, CANX, SFPQ, ZNF664, SERPINA1,
TRIP12, SPINDOC, ITIH2, HNRNPU, VAV2, UPF1, IPO5, ERF, PRPF19, PTBP1, FUS, AFDN, PRRC2A, UBFD1, UGT2B10, NONO, GANAB, UBA1, IGFBP1, SLC39A7, PLCG1, FAM168B, RELN, GTF2I, AP2B1

Set: Mental retardation short stature hypertelorism
